Organism: Homo sapiens
Source: ChEA3 tissue library, brain
Content: genes co-expressed with the factor in samples of this tissue

Co-expressed genes (300):
RYR2, GRM5, GABRA4, CACNA1E, LRRC7, C4orf50, SYT16, NALCN, SYNE1, MRTFB, GRIA2, ARHGAP20, ST8SIA3, ERICH3, KCNMA1, LRP1B, SLC8A1, FRRS1L, AKAP11, SCN2A, FRMPD4, JAKMIP1, SLC4A10, MAP3K5, ZNF483,
KCNA4, PRKCB, PLPPR4, LONRF2, UNC80, SPTBN1, REPS2, GXYLT1P3, ATP8A1, EPHA6, DLG2, SCN8A, SLC1A2, GAD2, DGKB, DGKI, ZDHHC23, GABRA2, GRIN2B, KCTD16, GABRG1, STXBP5L, AJAP1, KCNH1, KCNQ5,
HTR4, GDA, MYO5A, ACVR1C, TMOD2, ATP2B1, GUCY1A2, AK5, ADGRB3, AKAP5, CACNB4, GPR179, MYCBP2, RIMS1, SGIP1, PEG3, PSD3, HERC1, RPL39P29, CALM1, HIVEP2, NEGR1, CDKL5, GPR61, GRIN2A,
SLC7A14, ZNF727, KCNB1, ARHGEF12, NR3C2, LRRK2, LMO3, RGS7BP, VPS13D, SAMD12, ANK2, PDZD2, CLIP4, MAP2, KCNAB1, PLCB1, PPP4R4, DOCK4, SHC3, GABRB1, ARAP2, STXBP5, CNKSR2, CACNA2D3, RAPGEF4,
NRXN1, SORL1, KCNS2, PEX5L, ITPR1, CSMD3, SORBS1, DOCK3, SPARCL1, ARHGEF9, PCLO, SMARCA2, ARPP21, ARFGEF3, ARPP19, EML2, CHL1, THRB, GABRA5, BTBD8, ATXN1, HLF, KALRN, ATP13A4, ARHGAP26,
GPRASP1, ETNPPL, CTB-127M13.1, RP11-556G22.1, CREG2, MCTP1, ANKS1B, TNR, PPP3CA, NTRK3, LMO7, PTPRT, GABRB2, GLS, PPFIA2, DOCK9, PDE4DIP, PRKACB, RAPGEF5, HOMER1, GPC5, RANBP3L, SLC9A7, KIAA1549L, CNTN1,
KCNC2, FRY, LMBRD2, RGS7, NETO1, PCDHGC5, DRD1, PURA, BLTP1, DMXL2, TTN, FMN1, SYNPR, MAPK1, GRIA3, TMEM132B, UBR3, SV2B, DOK6, DST, PDE7B, CSMD1, PREPL, CSRNP3, ERC2,
UNC13A, DLGAP2, FAT3, VPS13C, RASGRF2, RIMBP3, CADM2, ATP9A, MBNL2, MCF2L2, KCNA2, IQCJ, RAB3C, KRT222, ATRNL1, HPCAL4, IPCEF1, PIK3R1, CLSTN2, AKT3, TLN2, VSTM2A, SCN1A, TNIK, ARHGAP32,
GRIK2, TRHDE, NRSN1, RP11-667F9.1, ANKRD36BP2, PCDH9, OTOGL, NAPB, SLC2A13, FAM169A, MEF2C, MAN1A2, CTNNA2, MYRIP, GUCY1B1, TMSB4XP6, RIMS2, AP000769.1, CDYL2, KCNN2, NECAB1, SLC24A2, WDFY3, EPB41L2, LRFN5,
FAM135B, EXOC6B, DLGAP1, RYR3, AC098826.5, NBEA, MAP1A, FBXW7, PTPN5, KIF5C, PTPN11, HCN1, TSPYL2, ADAM22, AQP4, HS6ST3, BRINP2, KSR2, SOWAHA, PDP1, CAMK4, OGFRL1, SMG1P1, ERBB4, KCNG3,
CACNA1C, UNC13C, C1QL3, WI2-1896O14.1, ANK3, TACC1, C11orf87, SORCS3, ANO3, PAK3, TTLL7, SPTAN1, IDS, KIAA0319, HSPA12A, ZDBF2, MYO9A, NFAT5, DNM3, MAPK9, SYN2, LNX1, JCAD, CYLD, ACSL6,
CPEB3, CIT, ZNF365, LRRTM2, NEK10, KCTD4, TMEM132D, PDE2A, DNAJC6, PJA2, CHN1, MAPK10, FUT9, WDR17, CDH9, RABGAP1L, EPS15, TMTC1, CRACDL, GPR158, DPY19L2P1, RXFP1, PTPRB, RAB27B, TSPOAP1

Transcription factor: ZNF831 (zinc finger protein 831)
